fumonisin B1
Homo sapiens, Harmonizome dataset CTD Gene-Chemical Interactions

A diester that results from the condensation of the 1-carboxy groups of two molecules of propane-1,2,3-tricarboxylic acid with hydroxy groups at positions 14 and 15 of (2S,3S,5R,10R,12S,14S,15R,16R)-2-amino-12,16-dimethylicosane-3,5,10,14,15-pentol. (Chemical Entities of Biological Interest Ontology, CHEBI_38221)

Link: http://ctdbase.org/detail.go?type=chem&acc=C056933
Set type: chemical
Association: gene-chemical associations by manual literature curation
Measurement: association by literature curation

Genes (16):
- ABCB1 (ATP binding cassette subfamily B member 1)
- AGT (angiotensinogen)
- CAT (catalase)
- CYP1B1 (cytochrome P450 family 1 subfamily B member 1)
- DNMT1 (DNA methyltransferase 1)
- DNMT3A (DNA methyltransferase 3 alpha)
- DNMT3B (DNA methyltransferase 3 beta)
- FAS (Fas cell surface death receptor)
- KDR (kinase insert domain receptor)
- MBD2 (methyl-CpG binding domain protein 2)
- MDM2 (MDM2 proto-oncogene)
- MUC5AC (mucin 5AC, oligomeric mucus/gel-forming)
- MUC5B (mucin 5B, oligomeric mucus/gel-forming)
- PARP1 (poly(ADP-ribose) polymerase 1)
- SERPINE1 (serpin family E member 1)
- VEGFA (vascular endothelial growth factor A)
